# L-malate dehydrogenase (NAD+) activity

Organism: Arabidopsis thaliana
Source: Gene Ontology annotations
Aspect: molecular function
Evidence codes: EXP inferred from experiment; IBA biological aspect of ancestor; IDA direct assay; IEA electronic annotation; IGI genetic interaction; IMP mutant phenotype

Catalysis of the reaction: (S)-malate + NAD+ = oxaloacetate + NADH + H+.

Genes annotated directly (5):
- MDH (malate dehydrogenase): enables, IDA PMID:9774405; IEA; IBA
- mMDH2 (Lactate/malate dehydrogenase family protein): enables, IGI with mMDH1 PMID:20876337; EXP PMID:26203119; IEA; IBA
- AT5G58330 (lactate/malate dehydrogenase family protein): enables, IBA
- mMDH1 (Lactate/malate dehydrogenase family protein): enables, IMP PMID:20876337; EXP PMID:26203119; IEA; IBA
- c-NAD-MDH1 (Lactate/malate dehydrogenase family protein): enables, EXP PMID:29194485; IEA; IBA

Genes annotated directly: enables, IEA; IBA (4):
- c-NAD-MDH2 (Lactate/malate dehydrogenase family protein)
- c-NAD-MDH3 (Lactate/malate dehydrogenase family protein)
- PMDH1 (peroxisomal NAD-malate dehydrogenase 1)
- PMDH2 (peroxisomal NAD-malate dehydrogenase 2)

Identifier: GO:0030060
Synonyms: NAD-L-malate dehydrogenase activity
Parent terms: is a malate dehydrogenase activity; is a oxidoreductase activity, acting on the CH-OH group of donors, NAD or NADP as acceptor
